Organism: Homo sapiens
Source: Enrichr library Rare Diseases GeneRIF ARCHS4 Predictions
Set type: genes associated with a disease
Resource: https://www.ncbi.nlm.nih.gov/gene/about-generif

Genes (200):
SCN4A, EHBP1L1, GYS1, SYNPO, MAP4, NFE2L1, HSPB6, ACTN2, H6PD, UPF1, NDST1, CACNA1S, NT5C1A, APOBEC2, TPCN1, MYOM2, MAPKAPK2, PPP1R12C, ACTA1, TAOK2, ANXA6, AMPD1, ESRRA, SLN, MYO9B,
ATP2A1, TNNC1, TRIP10, CHMP4B, PDE4DIP, CKM, TNNT1, PDLIM3, MINK1, PGAM2, STAC3, MYH7, MYADML2, TNS1, TRIM54, YBX3, KLHL41, TNIP1, WDR1, ISY1-RAB43, RHOQ, JPH2, TMEM127, MYOZ1, TCEA3,
KIF1C, CASQ1, NCOR2, MYPN, NIBAN2, MFN2, DLST, SHISA4, TMEM63B, DCAF6, PRKACA, CSRP3, ZSWIM8, ANXA11, LMOD2, TMOD4, MYO18A, LRRC39, SLC41A1, PGM1, TCAP, SGCA, LRP1, RPL3L, PERM1,
LAMB2, SBNO2, SAMD4A, SYNM, CH17-472G23.4, MYF6, SMYD1, RP11-766F14.2, LRRC14B, ZNF865, IGF2R, ANKRD23, HHATL, ASB2, AC013461.1, MYBPC2, SDF4, KLF9, TXLNB, FLII, SGCG, C10orf71, MYOM1, MB, RXRA,
ALPK3, PACSIN3, HDLBP, SPSB1, SMTNL2, MMP14, LRP10, MAP7D1, NRAP, TNNT3, TLN1, MYOM3, XIRP2, PEBP4, ADSS1, SLC12A4, DHRS7C, PYGM, SPEG, RAPGEF1, FBXO40, FHL1, PNPLA6, TBC1D2B, DES,
KLHL38, DNASE1L1, MGAT1, CLIC5, COX6A2, RBM24, FYCO1, INPPL1, TFE3, NUCB1, LDB3, TNNI2, SMTNL1, MYH2, MYBPC1, PROB1, ARHGAP31, PPP1R3A, WI2-1896O14.1, LAMP1, MYO1C, MYOT, SRL, MYLK2, FITM1,
HJV, TGFBR2, MYL1, CA3, COQ8A, CKMT2, OPTN, CHPF2, ASB10, SYPL2, TRDN, ATP2A2, ARHGEF2, ZNF710, XIRP1, CORO6, SMCO1, MYH9, PPP1R3C, FBP2, HSPB8, KIF13A, ZDHHC5, CMYA5, ARHGEF11,
SVIL, TNNC2, EPAS1, UNC45B, MPRIP, ZBTB47, STYXL2, ENO3, TMBIM1, HRC, TPM2, NEB, PLPP7, SNTA1, MEF2D, CDC42BPB, OBSCN, PLEKHM2, FHL3, MYL3, RYR1, CD81, WDTC1, OGDH, CUEDC1

Gene set: Becker muscular dystrophy
